Cell type: Peri-islet Schwann cells
Species: Homo sapiens
Database: PanglaoDB
Organ: Pancreas
Germ layer: Endoderm

Canonical markers (1):
- GFRA3 (GDNF family receptor alpha 3)

Other markers (15):
- VGLL3 (vestigial like family member 3)
- GFRA2 (GDNF family receptor alpha 2)
- OLFML2A (olfactomedin like 2A)
- SLITRK2 (SLIT and NTRK like family member 2)
- MPZ (myelin protein zero)
- EGFL8 (EGF like domain multiple 8)
- FIGN (fidgetin, microtubule severing factor)
- INSC (INSC spindle orientation adaptor protein)
- LRRTM1 (leucine rich repeat transmembrane neuronal 1)
- PNLIPRP1 (pancreatic lipase related protein 1)
- SLITRK6 (SLIT and NTRK like family member 6)
- GFRA1 (GDNF family receptor alpha 1)
- NGFR (nerve growth factor receptor)
- GULP1 (GULP PTB domain containing engulfment adaptor 1)
- SEMA3B (semaphorin 3B)
